Organism: Homo sapiens
Source: Rat Genome Database disease ontology annotations
Evidence codes: IAGP association of genotype and phenotype

Genes annotated directly (1):
- RPA1 (replication protein A1): IAGP from ClinVar; IAGP from OMIM; IAGP from ClinVar PMID:25741868

Disease: Pulmonary Fibrosis and/or Bone Marrow Failure Syndrome, Telomere-Related, 6
Highly variable symptoms mainly affecting the hematopoietic or pulmonary systems. Caused by heterozygous mutation in the RPA1 gene on chromosome 17p13.
Identifier: DOID:9007119
Synonyms: PFBMFT6; Pulmonary Fibrosis and/or Bone Marrow Failure, Telomere-Related, 6; RPA1-RELATED SHORT TELOMERE SYNDROME
Parent terms: is a Pulmonary Fibrosis and/or Bone Marrow Failure Syndrome, Telomere-Related
